Phenotype: Irregular distal femoral epiphysis
Species: Homo sapiens
Database: Human Phenotype Ontology gene annotations
Description: Anomaly of the contour of the Distal epiphysis of femur such that its normally smooth appearance is irregular.
Identifier: HP:0006407
Synonyms: Irregular outermost thighbone end part
Parent terms: is a Irregular femoral epiphysis; is a Abnormality of the distal femoral epiphysis

Genes with this phenotype in their diseases (2):
- COL11A1 (collagen type XI alpha 1 chain): Marshall syndrome (OMIM:154780)
- COL9A1 (collagen type IX alpha 1 chain): epiphyseal dysplasia, multiple, 6 (OMIM:614135)
